# autosomal dominant nonsyndromic deafness 74

Organism: Mus musculus
Source: Alliance of Genome Resources disease annotations
Evidence codes: IEA electronic annotation

An autosomal dominant nonsyndromic deafness that has material basis in heterozygous mutation in the PDE1C gene on chromosome 7p14.3.

Associated genes (1):
- Pde1c (phosphodiesterase 1C): implicated via orthology, IEA based on PDE1C (Hsa)

Identifier: DOID:0112165
Synonyms: autosomal dominant deafness 74; DFNA74; HEARING LOSS, AUTOSOMAL DOMINANT 74
Parent terms: is a autosomal dominant nonsyndromic deafness
